Organism: Mus musculus
Source: NCI-Nature Pathway Interaction Database, Enrichment Map gene sets
Note: members projected from human orthologs

Genes (49):
- Cdkn1a (cyclin dependent kinase inhibitor 1A)
- Grb7 (growth factor receptor bound protein 7)
- Pik3ca (phosphatidylinositol-4,5-bisphosphate 3-kinase catalytic subunit alpha)
- Tnip2 (TNFAIP3 interacting protein 2)
- Mapk8 (mitogen-activated protein kinase 8)
- Itgb1 (integrin beta 1 (fibronectin receptor beta))
- Ets1 (Ets proto-oncogene 1, transcription factor)
- Shc1 (src homology 2 domain-containing transforming protein C1)
- Angpt2 (angiopoietin 2)
- Fn1 (fibronectin 1)
- Foxo1 (forkhead box O1)
- Itga5 (integrin alpha 5 (fibronectin receptor alpha))
- Pxn (paxillin)
- Pak1 (p21 (RAC1) activated kinase 1)
- Mmp2 (matrix metallopeptidase 2)
- Tnf (tumor necrosis factor)
- Crk (Crk proto-oncogene, adaptor protein)
- Pld2 (phospholipase D2)
- Fyn (Fyn proto-oncogene, Src family tyrosine kinase)
- Plg (plasminogen)
- Grb2 (growth factor receptor bound protein 2)
- Akt1 (Akt serine/threonine kinase 1)
- Angpt1 (angiopoietin 1)
- Angpt4 (angiopoietin 4)
- Mapk3 (mitogen-activated protein kinase 3)
- Dok2 (docking protein 2)
- Rasa1 (RAS p21 protein activator 1)
- Tek (TEK receptor tyrosine kinase)
- Mapk1 (mitogen-activated protein kinase 1)
- Elf2 (E74-like factor 2)
- Ptk2 (PTK2 protein tyrosine kinase 2)
- Pik3r1 (phosphoinositide-3-kinase regulatory subunit 1)
- Fes (Fes proto-oncogene, tyrosine kinase)
- Nfkb1 (nuclear factor of kappa light polypeptide gene enhancer in B cells 1, p105)
- Agtr1a (angiotensin II receptor, type 1a)
- Fgf2 (fibroblast growth factor 2)
- Elk1 (ETS transcription factor ELK1)
- F2 (coagulation factor II)
- Rela (Rela proto-oncogene, NFKB subunit)
- Elf1 (E74 like ETS transcription factor 1)
- Rac1 (Rac family small GTPase 1)
- Ptpn11 (protein tyrosine phosphatase, non-receptor type 11)
- Grb14 (growth factor receptor bound protein 14)
- Mapk14 (mitogen-activated protein kinase 14)
- Nck1 (non-catalytic region of tyrosine kinase adaptor protein 1)
- Stat5b (signal transducer and activator of transcription 5B)
- Bmx (BMX non-receptor tyrosine kinase)
- Stat5a (signal transducer and activator of transcription 5A)
- Nos3 (nitric oxide synthase 3, endothelial cell)

Pathway: Angiopoietin receptor Tie2-mediated signaling
